Organism: Homo sapiens
Source: Gene Ontology annotations
Aspect: molecular function
Evidence codes: EXP inferred from experiment; IDA direct assay; IEA electronic annotation

Genes annotated directly (1):
- PAOX: enables, EXP PMID:12477380; IDA PMID:12477380; IEA

GO term: N(1)-acetylpolyamine oxidase activity
Catalysis of the reaction: N(1)-acetylspermine + O2 + H2O = 3-acetamidopropanal + spermidine + H2O2. Also converts N(1)-acetylspermidine to putrescine, and N(1),N(12)-diacetylspermine to N(1)-acetylspermidine.
Identifier: GO:0052903
Parent terms: is a polyamine oxidase activity
